Organism: Homo sapiens
Source: DisGeNET, all sources
Class: Neoplastic Process

Score below 0.1, mostly text-mined (6):
CRX, STMN1, RPGR, TNK2, SATB2, PPP1R2C

Disease: Colorectal Intraepithelial Neoplasia
UMLS: C1333112
